Organism: Sus scrofa
Source: Gene Ontology annotations
Aspect: biological process
Evidence codes: IEA electronic annotation

Genes annotated directly (1):
- ENPP7 (ectonucleotide pyrophosphatase/phosphodiesterase 7): involved in, IEA

Further genes annotated to more specific terms (4):
- NPC1 (NPC intracellular cholesterol transporter 1)
- LIMA1 (LIM domain and actin binding 1)
- NPC1L1 (NPC1 like intracellular cholesterol transporter 1)
- CEL (carboxyl ester lipase)

GO term: lipid digestion
The whole of the physical, chemical, and biochemical processes carried out by living organisms to break down ingested lipids into components that may be easily absorbed and directed into metabolism.
Identifier: GO:0044241
Parent terms: is a digestion
Child terms with annotated genes: intestinal cholesterol absorption (4)
